Gene list: LINC01055
Species: Homo sapiens
Database: Enrichr library lncHUB lncRNA Co-Expression
Set type: genes whose expression correlates most with the named gene across public RNA-seq samples
Resource: https://amp.pharm.mssm.edu/lnchub/

Genes (100):
OGDHL, NOX4, SLC12A3, SLC22A12, WDR72, AGXT2, TMEM72, BBOF1, MCCD1, RNF212B, PRODH2, MSRA, KCNJ1, PTH1R, TMEM174, HSD11B2, XPNPEP2, CRYAA, PTGER3, ACY1, NPHS2, SLC22A13, GATM, SMIM24, ERICH4,
CGNL1, GPX3, CDH16, EMX1, CALB1, AGMAT, MME, ALDH6A1, AXDND1, SLC7A9, UGT2B7, ALDH4A1, AK4, EMCN, SLC22A8, KL, MIOX, ABHD14A-ACY1, CTXN3, PLCL1, CRYL1, CLIC5, TMEM52B, CYFIP2, CLCN5,
HAO2, SLC22A6, KIAA1191, PRR35, CUBN, ALDOB, PBLD, OVCH2, GPAT3, HOGA1, ACOT11, ASB15, SLC34A3, SLC7A7, PCK1, PAQR5, COL4A3, PEPD, SUCLG1, FAM151A, DEFB1, GLYAT, EGF, SLC17A1, TMEM207,
SLC12A1, NPHS1, ARHGAP24, ARMH4, SLC7A13, SLC36A2, SLC6A19, CLCNKB, TRPV5, CYS1, SLC13A3, SFXN2, ACADM, SLC5A12, LOC102724652, HOXD8, SLC34A1, BKGD, BHMT, GLYATL1, ENPP6, CASR, SLC4A9, DMGDH, PODXL
